heart right ventricle aneurysm
Mus musculus, Mouse Genome Informatics, Mammalian Phenotype annotations of single-gene genotypes

thinning, stretching and bulging of a weakened heart right ventricular wall

Identifier: MP:0010423
Parent terms: is a ventricular aneurysm; is a abnormal heart right ventricle wall morphology

Genes whose perturbation gives this phenotype (1):
- Adam19 (ADAM metallopeptidase domain 19): Adam19<Gt(Betageo)1Bbl>/Adam19<Gt(Betageo)1Bbl> PMID:14673146
